Organism: Homo sapiens
Source: Enrichr library Virus-Host PPI P-HIPSTer 2020
Set type: human proteins that interact, or are predicted to interact, with a virus or viral protein
Resource: http://phipster.org/

Genes (9):
GGA1, GGA2, GGA3, HGS, STAM, STAM2, TOM1, TOM1L1, TOM1L2

Set: Measles virus genotype D4 nucleocapsid protein (gene: N)
